PMC7000350-mmc2.xlsx-HER2 Regulate genes-Supplementary Table 2 Identification Of HER2-regulated Genes In MCF10A Cells ERBB2
Homo sapiens, Enrichr library Rummagene kinases

Study: PMC7000350
Set type: gene sets mined from supplementary tables of open-access papers
Resource: https://rummagene.com/

Genes (811):
FERMT3, ENOX1, GRAMD2B, VPS25, SIGMAR1, EIF5AL1, TNFRSF12A, MB21D2, ARID3A, SCAMP5, TRNT1, STC2, LRP4, PACC1, JCAD, ALAS1, RFC2, PSMB9, SMTN, FAM86B1, SEZ6L2, HIC2, SERPINH1, BRPF1, ASPHD2,
CES1, PCOLCE2, USP18, GALNT10, TRMT61A, GBP1, TSPAN18, H4C11, NANOS1, SLC2A14, FASTKD1, RRP15, DNAAF8, APOBEC3H, TUBA1B, VDR, PCDHGA12, SERPINA1, SPRR2B, AUNIP, FAM86B2, KCTD14, SPARC, GPAT3, DDX55,
BET1, LMNB1, DZIP1, NAMPT, POLR2M, HSPH1, APOBEC3F, TMEM158, PID1, DPM1, H1-1, TLCD3A, ADAM23, AMPD2, QPCTL, ORAI2, DPYD, TRMT10C, NDUFC2, ABHD1, PTS, NDUFC2-KCTD14, CCDC71L, PHF5A, DGKD,
H3-5, SAMSN1, STAT4, HK2, ATG101, NOP56, NCEH1, AIM2, ZCCHC24, NDUFAF4, GLT8D2, SFTPB, ODC1, UBE2N, LRRC59, APOBEC3G, ZC3H12A, ULBP1, IWS1, CCNE1, BCL2, HTRA1, ZDHHC6, ORC6, HSPA8,
CHRNA10, EIF2S1, IRAK2, ITGAV, PDPN, SPOUT1, YRDC, TUB, H2AC8, EXOSC9, ETV5, NEDD9, TMEM132A, MAP6, SEPTIN3, GLIS3, GPAT4, BLM, SPHK1, EFR3B, HMGCS1, TSPAN9, H4C9, TBX3, ST3GAL1,
PCDH7, BRIX1, PUM3, GCH1, STEAP1B, TGFB2, ERGIC2, MCM8, P2RY1, STARD4, NIBAN2, NUBP1, DOCK4, CENPK, HSD11B1, COL16A1, SH2D5, CHORDC1, CHGB, PPM1F, COL6A1, TREM1, DDIAS, RDH11, TRIB3,
GRPEL1, CDC6, TMEM154, TXNDC15, ZCCHC9, ULBP3, CCL20, SLC31A1, HOXC8, WNK2, WNT5A, SIRAL1, TFRC, SH3KBP1, SPCS3, BTBD19, H3C2, FAM156A, CDC7, ANXA6, PHLDA1, FOSL1, SPESP1, CCDC190, H4C13,
POLR2K, WNT10B, DAAM2, H2AC12, SNX18, PCDHGB8P, ROBO4, HCST, TSPOAP1, CDCA7, EIF5A, H4C1, MYZAP, H3C15, METTL3, MARS2, TIMCC, STEAP2, NEDD4, PALM2AKAP2, CISH, SPDYA, NDRG1, GNG11, PLA2G4F,
HMGA2, ACER3, NSUN2, BRSK1, PIGA, RBMS1, ETV1, ATAD2, COL27A1, NME1-NME2, FGFRL1, MMP19, RFK, PFKFB3, LIPT1, RUSC2, ENC1, WNT5B, C1S, LHX1, SMOX, TTPA, DNAJB11, TTC4, P3H4,
RHCG, MT2A, STIP1, ATG7, MMD, GMNN, EBNA1BP2, MREG, TGDS, CTSL, LETM2, HABP4, MICAL2, SLC26A9, MT1X, MCM2, DOCK10, NSG1, NAV3, MCIDAS, LCE3A, GPSM1, CGAS, TEX30, SLC25A33,
SNRNP40, NOL6, FAM149A, PDGFRA, HTR7, SMN1, VMA21, POGLUT3, ISG15, SFXN5, TAFA1, KIFC3, GADD45A, PTPRJ, AMD1, FERMT1, SAA1, POLR2J2, MCL1, EVI2B, PIGBOS1, CENPQ, ERCC6L, NAT2, CD1D,
NAP1L5, SLC35B1, GLRX, PRSS23, GJA3, ADGRG2, RIMBP3B, SNRPD1, EEF1AKMT1, ARHGAP18, PLD6, ZMYND19, AFAP1L1, GOLIM4, TRAF2, TNFAIP3, APOBEC3B, RMI2, ISYNA1, CD59, TPST2, GINS4, EXO1, AEN, PTPRO,
RRP1, HACD3, CRY1, UBE2G2, SLC2A3, HRH1, CHD5, PPFIA4, TXNDC9, TRIM36, AMIGO2, POLR2J3, NME2P1, SLFN12L, IVNS1ABP, SLC47A2, SH3BP5, AOC3, SLC2A6, LAMA2, CD74, CREB5, TIPIN, C3AR1, MRTO4,
MCM5, SAA2, H1-5, APLP1, MAP1LC3A, H4C4, AFF2, NOL12, SLC25A20, TMEM214, HS3ST3A1, MYO1B, CERCAM, CHST10, MLEC, PDE4B, PTPRE, PPAN, KIRREL2, PTPN22, PLEKHO2, EML1, EEF2KMT, H2AC7, KRT6A,
MAP7D1, POLR2J, H2AC4, PCNA, NLRP14, TMCC3, SLC44A1, SNAPC4, IL24, POLA2, ELOVL4, BMAL2, CTSV, ERBB2, UGP2, SH3BP1, MCM3, TIMM17A, PRPS1, SSR3, WWC2, HMOX1, ADGRB2, TNIP1, E2F7,
IL4R, SLC25A15, RTN4RL1, COMMD5, ASAH2, SYDE1, FKRP, H4C8, ADARB1, UQCC4, SERPINB4, INHBA, PSMD14, ZNF367, OSTM1, TRIM50, PLCXD1, TCOF1, FHOD1, TGFA, MIS12, PTGER2, GNL2, DNAJC24, UBE2T,
FST, GFPT2, INSC, FRMD3, MFAP3L, PRMT6, CHST7, TGM2, ACER2, EPGN, GATA2, KCTD15, CYP1B1, LRP8, PNO1, COPS8, CYCS, E2F1, SNAI1, RNF122, PNPT1, HSPA1B, IL1B, NPR3, RRP7A,
SUSD5, MRC2, HS3ST3B1, AKR1B1, KRT6C, IER2, IL7R, EVI2A, COQ10B, RUVBL1, PRNP, CD68, STX2, MEFV, FGFR1, ZNF503, RARS1, RAD51, H4C14, KREMEN2, IL2RA, CSPG5, DUSP4, IL6, NRCAM,
PLPP4, MCM10, ICOSLG, BHLHE41, FGF2, GNA15, TPST1, ZEB1, H3C14, ADGRL3, NAP1L3, CKAP4, ALDH1B1, CCDC137, STEAP1, HAUS7, B4GALT7, EREG, IL1A, MCOLN2, GPX3, CHST2, HOXB9, DDO, HSPA1A,
NKX3-1, WIPI1, SURF6, LCE3E, POLR3G, H3-3A, H4C12, HSPA12A, HENMT1, EPB41L2, CSF1, H4C3, ZMPSTE24, H2BC13, FSD2, SLC35E4, SOCS2, WDR17, SRSF5, NCS1, FSTL1, SCML2, FOXA2, SULF1, DNAJB5,
TNIP3, CENPO, PMP22, SEC22B, AREG, NASP, FEN1, KLHL5, RAP1GAP2, SLC22A4, PLXND1, SPRY4, RAD51AP1, PET117, DUSP6, MPHOSPH6, NOCT, DNAJA1, DNAJC9, ASB1, CHSY1, MAN1A1, HIF1A, OAF, TIAM1,
CDH2, SLC2A13, TMEM132B, ARID5A, USP41P, TMEM45A, RIMBP3, PGAM1, RAB3IL1, CALM3, MAK16, TDG, EPOP, MRPS23, SQLE, CCDC3, LSG1, MEIS3P1, NAT1, NFE2, MCM4, SRSF7, POLD3, HLX, MALL,
MMP17, DSE, FASTKD2, GPR63, PLEKHG4, ROS1, ATP6V0A2, PRDM1, BCAP29, CXCL2, APOBEC3D, CTSO, STRIP2, ATP2B1, SLC43A1, IL27RA, PAG1, GPR3, KCNG1, SHISAL1, AHSA1, G3BP1, GBP2, ACTBL2, TM2D2,
S1PR3, PTPRZ1, CTSS, POP7, DGKG, AOX1, SLC47A1, E2F4, CDCA4, CDKN1A, POLE3, GINS1, GCNT4, NXT1, BDNF, ITGA6, DGAT2, IL33R, PDE2A, TAF11, H4C2, TLCD5, WDR76, TOMM40, LUC7L,
NIPA2, FAM156B, MLKL, CDC45, MTFP1, DNTTIP2, ZNF551, H3C13, LYAR, EHBP1L1, UGCG, TINF2, H4C15, ZNF697, UBE2NL, DRC8, FAM20C, PGAM4, UTP15, GCOM1, ACO1, CLSPN, CAPRIN2, DUSP5, HSPA14,
FCGR2A, RRP7BP, PPID, ESCO2, SMN2, AIMP2, FBXO10, ABCE1, IL15RA, PIGW, VCAN, NME2, SERPINB8, POLE2, PPEF1, DDX28, DAW1, H4C5, SHANK3, CIITA, TPBG, SPRR2E, NECTIN1, CLIC1, METRNL,
HNRNPAB, PTX3, MEIS3P2, CD83, SAP30, CCBE1, IL13RA2, GTPBP4, ADRA1D, UTP6, MAGOHB, RELT, DTL, TMSB4X, CXCL1, PPIF, GBP3, INSYN2B, H4C6, POLR3K, SLC39A14, TSLIG3A, LPAR1, QSOX2, SLC35B4,
IL1RAP, EXO5, SRPX, SLFN12, PPAN-P2RY11, PANX1, PLPP5, SMC1A, RRP9, H4C16, CMC2, LAMP3, GALNT6, DAB2, INSIG1, FARP2, FGFR4, SPRR2D, GPR155, PTPN1, PAQR5, SPRR2F, GFAP, PYCR3, KRT6B,
DNER, SGPP1, RAB8A, LNX1, FKBP14, UHRF1, ULBP2, ADPGK, LCE3C, LIG4, PTGDR2, LHFPL6, EIF5A2, GSDMD, SPRR2A, LONRF1, TMEM208, MSMO1, YJEFN3, RAB5IF, TOE1, NIP7, MEIS3, GAR1, FZD1,
PNP, FTSJ3, SRSF12, ZNF136, EWSR1, DCBLD1, CCNE2, ADCY7, ECE2, CCDC86, LCE3D, CAPSL, PROCR, POP5, ORMDL1, HYCC1, ASF1B, C1QTNF1, LCE3B, PTGS2, SP4, LTV1, PLEK2, RAB31, IER3,
SERPINE2, H2BC11, KLF11, SRPRB, RPS6KL1, COL24A1, PRKAR2B, PCED1B, ADAM12, CA12, GDF11, PLAU, FDXACB1, RRP36, CHST14, SLC39A8, CTSC, TXNDC5, GINS2, PRDM8, TSR1, TMEM54, GPAM, MMP15, TUBB6,
SERPINB3, CXCL3, ATG16L1, TPM4, SPRR2G, RCN1, ERI1, ZMYND15, TMEM86A, SMOC1, RFC3, MED31, NLRP1, NGEF, TAF1A, EMG1, JAG1, FRZB, CP, EEF1E1, TCHP, CES1P1, SLC6A6, RIMBP3C, CDK2,
ARL13B, CDC25A, ZCCHC17, FMN2, PAK1IP1, MAP3K20, SERPINB10, TAF13, CCND1, ITGA2, DCN
